Structure: proneural cluster
Species: Drosophila melanogaster
Database: Alliance of Genome Resources curated wild-type expression
Description: An equivalence group of the neurectoderm where all cells can, although only one will, become a neural progenitor cell.
Identifier: FBbt:00001135
Parent terms: is a anlage
Child terms with annotated genes: sensory mother cell (36); neuroepidermoblast (1)

Genes expressed here (21):
- ac (achaete): (larval stage, transcript expression) PMID:2044965; (embryonic stage 8, RNA in situ) PMID:1885000; 17 more
- ase (asense): (embryonic stage 8, RNA in situ) PMID:19863267
- ato (atonal): (third instar larval stage, immunohistochemistry) PMID:17585897
- Brd (Bearded): (third instar larval stage, northern) PMID:9374401
- E(spl)m2-BFM (Enhancer of split m2, Bearded family member): (third instar larval stage, RNA in situ) PMID:10072784
- E(spl)m3-HLH (Enhancer of split m3, helix-loop-helix): (embryonic stage 11, RNA in situ) PMID:10370119; (early extended germ band stage, RNA in situ) PMID:10370119; 3 more
- E(spl)m4-BFM (Enhancer of split m4, Bearded family member): (third instar larval stage, RNA in situ) PMID:10072784
- E(spl)m5-HLH (Enhancer of split m5, helix-loop-helix): (early extended germ band stage, RNA in situ) PMID:10370119; (embryonic stage 8, RNA in situ) PMID:10370119; 3 more
- E(spl)m7-HLH (Enhancer of split m7, helix-loop-helix): (embryonic stage 10, RNA in situ) PMID:10370119; (early extended germ band stage, RNA in situ) PMID:10370119; 3 more
- E(spl)m8-HLH (Enhancer of split m8, helix-loop-helix): (embryonic stage 11, RNA in situ) PMID:10370119; (embryonic stage 10, RNA in situ) PMID:10370119; 4 more
- E(spl)malpha-BFM (Enhancer of split malpha, Bearded family member): (pupal stage, in situ reporter) PMID:22792075; (third instar larval stage, RNA in situ) PMID:10072784; 3 more
- E(spl)mbeta-HLH (Enhancer of split mbeta, helix-loop-helix): (embryonic stage 9, RNA in situ) PMID:10370119; (embryonic stage 11, RNA in situ) PMID:10370119; 3 more
- E(spl)mdelta-HLH (Enhancer of split mdelta, helix-loop-helix): (embryonic stage 11, RNA in situ) PMID:10370119; (embryonic stage 10, RNA in situ) PMID:10370119; 3 more
- E(spl)mgamma-HLH (Enhancer of split mgamma, helix-loop-helix): (early extended germ band stage, RNA in situ) PMID:10370119; (embryonic stage 8, RNA in situ) PMID:10370119; 3 more
- klu (klumpfuss): (third instar larval stage, RNA in situ) PMID:9272953; (third instar larval stage, in situ reporter) PMID:9272953
- Rbfox1 (RNA-binding Fox protein 1): (third instar larval stage, immunohistochemistry) PMID:28174239
- sc (scute): (third instar larval stage, in situ reporter) PMID:9753676; (embryonic stage, protein expression) PMID:7600969; 2 more
- sca (scabrous): (embryonic stage, in situ reporter); (larval stage, in situ reporter) PMID:10603347; 1 more
- sens (senseless): (third instar larval stage, immunohistochemistry) PMID:17585897
- Sp1 (Sp1): (embryonic stage 13, RNA in situ) PMID:10559487
- Su(H) (Suppressor of Hairless): (third instar larval stage, western) PMID:8674407

Further genes annotated to more specific terms (28):
- insc (inscuteable)
- amos (absent MD neurons and olfactory sensilla)
- cpo (couch potato)
- B4 (B4)
- nrm (neuromusculin)
- scrt (scratch)
- rho (rhomboid)
- mirr (mirror)
- ss (spineless)
- cato (cousin of atonal)
- l(2)A1-2-12 (lethal (2) A1-2-12)
- pnt (pointed)
- numb (numb)
- sna (snail)
- mira (miranda)
- Actbeta (Activin-beta)
- sktl (skittles)
- CdGAPr (Cd GTPase activating protein-related)
- nerfin-1 (nervous fingers 1)
- dpn (deadpan)
- glu (gluon)
- msi (musashi)
- salm (spalt major)
- pon (partner of numb)
- pros (prospero)
- dila (dilatory)
- neur (neuralized)
- AP-2alpha (Adaptor Protein complex 2, alpha subunit)
